Organism: Homo sapiens
Source: Rat Genome Database disease ontology annotations
Evidence codes: EXP inferred from experiment; IAGP association of genotype and phenotype

Genes annotated directly (1):
- ERBB3 (erb-b2 receptor tyrosine kinase 3): EXP from CTD; IAGP from ClinVar; IAGP from OMIM; 2 more

Disease: lethal congenital contracture syndrome 2
A lethal congenital contracture syndrome that can be that has material basis in homozygous mutation in the ERBB3 gene on chromosome 12q13.
Identifier: DOID:0060560
Synonyms: LCCS2; multiple contracture syndrome, Israeli-Bedouin type; multiple contracture syndrome, Israeli Bedouin type A
Parent terms: is a lethal congenital contracture syndrome
